beta-D-galactose catabolic process via UDP-galactose, Leloir pathway
Gallus gallus, Gene Ontology annotations

The chemical reactions and pathways resulting in the breakdown of beta-D-galactose, via the intermediate UDP-galactose.

Identifier: GO:0033499
Synonyms: galactose breakdown via UDP-galactose; galactose catabolism via UDP-galactose; galactose degradation via UDP-galactose; Leloir Pathway
Parent terms: is a galactose catabolic process; is a organophosphate metabolic process; is a carbohydrate derivative metabolic process
Aspect: biological process
Evidence codes: IBA biological aspect of ancestor; IEA electronic annotation

Genes annotated directly (4):
- GALE (UDP-galactose-4-epimerase): involved in, IBA; IEA
- GALK1 (galactokinase 1): involved in, IEA
- GALM (galactose mutarotase): involved in, IBA; IEA
- GALT (galactose-1-phosphate uridylyltransferase): involved in, IBA
